transsulfuration pathway of homocysteine metabolism
Rattus norvegicus, Rat Genome Database Pathway Ontology annotations

The transulfuration pathway is one of the two routes of homocysteine metabolism. It allows for the transfer of sulfur from methionine to cysteine. 70% of cysteine is then converted to glutathione and the remainder ends up as either taurine or pyruvate and sulfate.

Identifier: PW:0000400
Parent terms: part of homocysteine metabolic pathway
Evidence codes: ISO sequence orthology

Genes annotated directly (4):
- Cbs (cystathionine beta synthase): ISO from SMPDB; ISO PMID:20162368
- Cdo1 (cysteine dioxygenase type 1): ISO PMID:20162368
- Csad (cysteine sulfinic acid decarboxylase): ISO PMID:20162368
- Cth (cystathionine gamma-lyase): ISO from SMPDB; ISO PMID:20162368
